Organism: Homo sapiens
Source: ChEA3 tissue library, circulatory
Content: genes co-expressed with the factor in samples of this tissue

Co-expressed genes (300):
AC073055.2, GGT6, RP11-492D6.3, NEK8, CIROZ, AC004386.4, LYPD4, Z97634.3, CRB1, LRRC4C, OR51E2, HTATSF1P1, RP1-296G17.3, IFNL3P1, RP5-928E24.4, GRM3, MYO3B, OR9Q1, KAT7, CACNA1E, AC091493.1, OPRK1, ABC7-42418200C9.1, AC013470.8, KLHDC7A,
FAM110D, ARX, RP11-154D6.2, TBR1, UBTFL11, SLITRK2, ASIC2, METTL2A, SYT12, DLX6, GJD2, RP11-480I12.9, ZNF688, NMD3, AARS1P1, ABC12-47043100G14.2, ABHD17AP7, AC003958.6, AC004062.2, AC004866.1, AC005040.3, AC005042.1, AC005176.1, AC005176.3, AC005178.1,
AC005626.3, AC005741.2, AC005777.3, AC005794.1, AC006070.12, AC006133.7, AC006328.1, AC006328.9, AC006335.10, AC006390.4, AC006499.9, AC007115.3, AC007322.1, AC007322.3, AC007322.5, AC007742.3, AC007967.2, AC007967.4, AC008622.1, AC008641.1, AC008984.7, AC009161.1, LINC03052, AC009237.6, AC009477.7,
AC009480.4, AC009491.1, AC009892.2, AC009947.5, AC009969.1, AC010086.5, AC010141.1, AC010141.6, AC010141.8, AC010154.2, AC010518.2, AC010518.3, AC011233.2, AC011380.1, AC012005.2, AC012075.1, AC012363.1, AC013410.2, AC013442.1, AC015818.6, AC016734.1, AC018696.4, AC018880.1, AC018902.1, AC019185.3,
AC022210.1, AC023274.4, AC023274.6, AC024082.3, AC026449.1, AC027124.2, AC027124.3, AC053503.2, AC055866.1, AC062016.3, AC063956.1, AC063956.2, AC068287.1, AC069499.1, AC073130.2, AC073464.6, AC078974.2, AC087499.8, AC087651.1, AC090955.5, AC091069.1, AC091304.1, AC092170.1, AC092601.1, AC092628.3,
AC097463.2, AC097499.2, AC098784.1, AC103563.3, AC103563.6, AC104581.1, AC105009.1, AC106901.1, AC112719.1, AC114755.2, AC126407.1, AC127391.3, AC133104.2, AC136616.3, AC137675.1, AC138623.1, AC171558.2, ADAM20P3, AF196972.10, AF228730.5, AF238380.8, AGPAT5P1, AL031601.4, AL049872.1, AL135842.1,
AL138751.1, AL158839.1, AL162426.1, AL356135.1, AL591704.7, AL645922.1, AP000244.11, AP000350.8, AP000567.27, AP000648.3, AP000705.6, AP000859.4, AP001506.1, AP001888.1, AP006294.2, AP1B1P2, APOOP3, ARAFP1, ARAFP2, ARAFP3, ARL2BPP7, ARL2BPP8, ARL5AP1, ATP5MC1P8, ATP6V0E1P4,
B3GNT2P1, BCRP9, BNIP3P31, BOD1P2, BOLA3P1, BPY2DP, BRD9P1, BRK1P2, BRWD1P1, BRWD1P2, BTBD7P2, BTG4P1, BUB1P1, C1QL1P1, CDRT15P5, C2orf69P4, CALML5, CDY12P, CDY13P, CDY14P, CDY15P, CDY17P, CDY19P, CDY1B, CDY23P,
CDY2B, CDY5P, CDY8P, CDY9P, CEND1P1, CFTRP3, CH17-132F21.4, CH17-184J24.2, CH17-184J24.3, CH17-184J24.4, CH17-184J24.5, CH17-212P11.6, CH17-212P11.8, CH17-220P3.1, CH17-220P3.2, CH17-220P3.3, CH17-223I5.1, CH17-223I5.10, CH17-223I5.7, CH17-333M13.2, CH17-60O17.6, CHEK2P3, CHEK2P4, CLUHP2, COX6CP8,
CR753845.1, CR759815.1, CR847794.1, CRIP1P1, CRYGEP, CRYGGP, CST11, CST9LP2, CSTP1, CT45A8, CT45A9, CT476828.1, CT476828.10, CT476828.11, CT476828.12, CT476828.13, CT476828.14, CT476828.15, CT476828.16, CT476828.17, CT476828.18, CT476828.19, CT476828.2, CT476828.22, CT476828.23,
CT476828.24, CT476828.25, CT476828.3, CT476828.4, CT476828.6, CT476828.7, CT476828.8, CT476828.9, CT47A1, CT47A10, CT47A2, CT47A3, CT47A4, CT47A5, CT47A6, CT47A7, CT47A8, CT47A9, CTA-21C21.1, CTA-415G2.2, CTB-47B8.4, CTB-60E11.12, CTB-83J4.3, CTC-233O10.1, CTC-258N23.3,
CTC-281M20.3, CTC-394G3.1, CTC-457E21.4, CTC-457E21.7, CTC-550B14.10, CTC-575C13.3, CTC-661I16.2, CTD-2008P7.7, CTD-2031P19.4, CTD-2054H24.1, CTD-2057D4.2, CTD-2132H18.3, CTD-2132H18.5, CTD-2151A2.2, CTD-2151A2.3, CTD-2151L9.2, CTD-2194M22.1, CTD-2197M16.1, CTD-2267G17.2, CTD-2302A16.2, CTD-2331H12.9, CTD-2335L22.6, CTD-2356P16.6, CTD-2358C21.2, CTD-2533K21.1

Transcription factor: TBX6 (T-box transcription factor 6)
